# Dyspepsia

Organism: Rattus norvegicus
Source: Rat Genome Database disease ontology annotations
Evidence codes: IEP expression pattern; ISO sequence orthology

Impaired digestion, especially after eating.

Genes annotated directly (6):
- Slc6a4 (solute carrier family 6 member 4): ISO PMID:22014438 | susceptibility, ISO PMID:24720453
- Crh (corticotropin releasing hormone): IEP PMID:21589865
- Il10 (interleukin 10): ISO PMID:28965252
- Htr3a (5-hydroxytryptamine receptor 3A): ISO PMID:22014438
- Tnxb (tenascin XB): ISO from ClinVar PMID:25741868
- Ifng (interferon gamma): treatment, IEP PMID:28854971

Shown not to apply (1):
- Il10 : no association, ISO PMID:28965252

Identifier: DOID:9001204
Synonyms: Dyspepsia, indigestion; dyspepsias; Indigestion
Parent terms: is a functional gastric disease; is a Digestive Signs and Symptoms
